# Norovirus GII/Hu/TW/2012/GII.Pe_GII.4_Sydney2012/Taipei/108 VP1 (gene: VP1)

Organism: Homo sapiens
Source: Enrichr library Virus-Host PPI P-HIPSTer 2020
Set type: human proteins that interact, or are predicted to interact, with a virus or viral protein
Resource: http://phipster.org/

Genes (54):
AP2A1, APP, ARHGEF4, ATM, B2M, BAG3, BRCA1, CD8A, CDK2, CSNK2A1, CTNNB1, EGFR, EP300, ERBB2, ERBB3, EZR, FLNA, FN1, GRB2, GRK2, HLA-A, IGSF8, ITGA4, KIR3DS1, LGALS1,
LILRB1, LILRB2, MSN, NFKB1, NPM1, PIK3R1, PSMB6, RELA, SFN, SQSTM1, SRC, STAT1, STAT3, SUMO1, SUMO2, TARS1, TERF1, TERF2, THBS1, TRIM21, UBC, UBD, VCAM1, YWHAB, YWHAE,
YWHAG, YWHAH, YWHAQ, YWHAZ
